Organism: Homo sapiens
Source: Harmonizome dataset Allen Brain Atlas Prenatal Human Brain Tissue Gene Expression Profiles
Set type: tissue
Association: gene-tissue associations by differential expression of gene across tissues
Measurement: gene expression by microarray

High expression (1641):
SPRR4 HOXA4 CHRNA7 HOXD3 LINC01341 HOXB5 S100A7 TMEM214 SPRR1A PAX2 OR2AG1 LINC00852 SIM1 HOXB4 PAGE1 TPRG1L RSPO4 SBSN MESTIT1 PIGC LOC100240734 HGFAC LOC643201 SPRR1B LINC02381
SNAPC4 HOXA3 LCE1B MAP1A SOHLH2 KMT5C ALDH3A1 HS3ST3B1 TNFSF4 EVX2 CHRD PAQR4 SLC25A48 ZNF319 LOC284837 CASP16P OR5M9 CLRN1 IGLL3P OR1J4 LOC645752 CST6 SERPINI2 FSCN2 DEFB107B
CD27 GAREM2 IGLL1 STRC PSMC1P9 SLC30A3 SNX21 ERICH3 RNF215 HTRA4 ULK2 IL1RAP SRRM4 ST6GALNAC1 CALML5 CHD5 RAI1 SHISA4 TMEM115 NRXN2 ABCC3 LOC284009 HS3ST3A1 SCX PNPLA2
PHLDA3 C8A NTRK1 HOXB3 PCDH9 CST3 LDHD GRIN1 PLEKHA6 OR4C11 LCE2B LAMP5 C8orf74 PRRT4 MARCHF4 ATP13A2 MLN CD8B PDXK OR51I2 FLJ12825 SLC39A7 UTS2 CELA3A ALB
OR1F1 C1QTNF6 CACNA1A SLC32A1 NDRG4 SPTB LOC646938 PNMA3 LRBA AQP3 ENTREP1 LOC100131170 HOXB2 SLC6A12 PIGZ BCAS1 RAB20 ABCF3 NLRP3 TOM1L2 CNTNAP1 ONECUT1 SCGB2B2 ATG9A IRAK1
TFPI OR13J1 OR52E2 ARAP2 DBX2 CRCT1 CRABP1 LRSAM1 TPT1-AS1 HOXA2 GH1 MAPK8IP1 MEIS1 RTL4 MPP4 SV2B DBH KCNK3 TRAF7 PMEL ECE2 SASH1 ZNHIT1 CRTAC1 HIGD2B
NDRG2 HSD17B14 PACSIN1 PAX8 SNCG BCAN FLG2 SLC4A5 NPRL3 POPDC2 CSPG4P2Y SOX10 IFITM10 TSPYL2 ABLIM1 GALNT9 LRRC47 LRP2 LOC199882 HOXD1 LOC732272 APOH CACNA2D4 DNAJC22 ATP5F1D
PLEC DEFA4 C11orf68 OR5K1 TSSK3 FRG2 BTNL9 CKMT2 EIF3CL CPXM2 DNAJC5G ANKRD9 TSSC4 XKR6 LY6G5B ELF4 PGAP6 HOXA-AS2 SYN3 NEU4 TREH IRX2 BCL2L15 KRT27 ARSA
GMEB2 ADRA1B ADGRE5 MEGF8 KLF17 ALDOC TRIM47 GABBR2 EHD3 TRPM4 CCDC198 RCAN2 THAP10 NR0B1 LINC02915 PHPT1 MINAR1 HMGN3-AS1 PRPH SMIM10L2A JAK1 SMAD5-AS1 CGNL1 PNKD RBMXL3
PANX2 ELAVL4 RADIL HCN4 TCAF2 BMP8A MGAT4D PRKCB ABLIM3 TFCP2L1 GLIPR1L2 CPA4 SRPRA PCDH15 DPPA2 BSCL2 FDXR PRDX3 SYT3 STX1B TCHH ADGRF5P2 INSYN1 ZNF213 BNC2
SLCO1A2 SYNGR3 ACAP1 LCE3D TIMP4 PEG3 SND1 ESX1 KRT80 POU4F1 CXCL3 ANKRD24 SUSD2 CT47A3 ADRA1D ITGB7 KLRC4 FBXO27 ORAI2 CCR7 GABBR1 LOC100240735 ACACB APOOL PTCHD1
ASCC2 VN1R64P EPB41L1 DGKG CDR2L KRTDAP SKAP1 SYT12 GRIN2D ATP6V0C MINAR2 SERPINA5 TFAP2B TRIM77 P2RX7 NT5E IL17REL CEP170B SPOCK2 EEIG1 PNLIP ANKS1A GRIN3B NDUFV1 IGFL2
HIP1 PSMA8 AIFM3 BHMT2 ZNF391 SLC7A10 RAMP1 KCNE5 OR1L6 LAD1 CDH1 SIRT2 AREL1 CSPG5 PFKP VEGFB DDIT3 NMT1 GREB1L TMEM229B LRRN2 KIF1A DEFA3 CXXC5 PMP2
TIMM13 DPPA4 TTYH1 TUBA4A NEFH RELT CLEC2L CYP2S1 BARHL1 LRRC37A3 AK4 CKMT1A PPFIA4 HOXA6 IFI27 MOG GP5 ESRRB HEATR4 DRD5 ACAN NCKAP5L ADPRHL1 TFEB SPANXA2-OT1
PGM5-AS1 SLC9A8 PTH1R ID1 PPP2R5B GPI SLC7A8 TMEM130 SLC4A3 ALOX5 STXBP5L PCSK1N LOC100130691 SLC25A23 SLC25A41 AMT HBD PROM2 OTP APOE IFT54 PIAS1 HOXB-AS3 LOC644852 MGAT4A
STMN3 ISOC2 LOC344593 SLC12A4 PGAM1P5 TLCD2 IL5RA GPATCH11 FGF1 FNDC5 EHD2 KCNE4 TMEM54 HSD17B1 MPP1 TRPV2 SLC5A12 MYO15A PHOX2B GPC5 ZNF503 MIA SGMS2 TMEM191C SYNJ1
RAB3B SLCO2A1 NEFM CHRM3 OR10J5 TSPAN7 WIPF2 KANK1 SYT17 CEACAM4 HEPACAM MYO7B GJB6 CADM2 DNAJB12 GOLT1A TLL2 CT55 STEAP3 EPS8 PCDHA5 ASMT METTL24 TPCN1 MGC24103
SIK3 MPHOSPH8 NDST3 SAMD11 ARHGAP36 IGFBP6 ARHGAP31 TMED6 OTUD5 ZNF385D USH1G GFAP HTR5A IL19 TSPOAP1 STX4 B3GALT6 CBARP SHC2 NPS ODF2 PRRT3 GALNT10 LIX1 TMEM176A
LOC100272217 FBXO2 NXPH2 ERVMER34-1 PCDHA1 KRT16 IL1R1 PRR32 RASGRF1 ZFP42 BAMBI KLHL17 NOVA1 EIF4E1B CNP MZB1 CCDC7 CPEB1 PHYHIPL TMEM100 FNDC9 KSR2 HSFY1 ALKBH8 SUMF2
GPR153 RNF208 IRX2-DT CIB2 GFRA1 FNDC10 PPFIA3 MMP28 TPI1 CHST6 NAGPA CD3D FBXO41 KCNK6 TAC3 ATP6V0A4 TRIM58 NRXN3 TMEM117 HNRNPH2 CAMK2N2 CITED4 LRRC38 PNMA8A ISM1
PF4V1 DHRS11 VAV3 SNRPN SLC22A17 CFAP77 CRLF1 ACSL6 TPI1P2 TBC1D2B BCL9 LOC157562 GNL3L NR2C2 GRP LINC01116 NDUFS6 COX10 KCNS3 SLC5A7 DENND2A TMEM259 PNOC ATP1A3 LAYN
FUBP3 TTC7B AGBL4 GSG1L STATH PTPRT MUCL1 CHADL CAMK2B NMUR1 TMEM176B PCDHGA5 NBPF22P SKAP2 DDIT4L SYNE3 NCAM2 ABAT RESP18 PRIMA1 INPP5F CST5 CNTN1 SCGB1D1 CFAP107
SLC6A2 FDCSP RAPGEF1 SCGB1D2 CIMAP1B ERBB3 ALOX12 GPT2 DUOX2 HCG4 ARHGAP26 MGC12916 PRR23A FAM3B C1orf21 C5orf22 PTPRH PNPLA6 AHSG S100A14 PKIA FRZB KCTD8 ANKRD29 PCP4
PROK1 OXTR TMEM233 ONECUT2 RDH12 NPPC MYO5A P2RX1 DTNA CCDC80 EPHA10 LOC648987 CPLX4 LHX1 PF4 SALL2 OVGP1 SPRR2G LZTS3 TCEAL3 CDH7 POU4F2 COL6A6 ZCCHC24 SLC37A2
QPCTL MYBBP1A NLRP12 LRRC43 CACNA1C ABTB3 MAGI1 KCNN4 ALKAL1 SNHG14 TUBB2A ITPKB C3orf18 PRSS50 GLUD2 CFAP126 CLIC5 SHD LOC441052 AURKAIP1 RETREG2 OVOL1 COG7 CHST3 NETO1
RTL8C DSTYK HPR APOB FUT2 FGG MNX1 CSTA S100A16 ARHGAP5-AS1 LRFN1 TMCC2 KNDC1 GPR162 CSNK1G2 ZNF592 OLFM2 FAM120A2P KPRP TRIM66 HPSE FGF12 ARHGAP24 IRX5 ELFN1
PRXL2B STAMBPL1 SPON1 RSPH1 APOBEC2 SNU13 GMPR SRY SPTBN1 HGS KLC3 TMEM114 ITGA2B ABCC8 PRPH2 KRT15 ESRRG KRT18P65 ANXA8 TCEAL6 ACTR3C FKBP2 PRRG2 ZNF853 KRT18
SRCIN1 HCAR1 PARN PLTP SLC18A2 DOCK3 ANKRD18DP CHRNA6 NOX5 HEYL PDE4A CDK16 IRX4 CLTB NCBP3 SLC26A11 SIGLEC8 VCX2 SLC6A1 DENND4B VN1R1 TPO TNFSF15 NPPA MAGEA2
KCNC4 PLCB3 NSF GNA15 PARK7 MDGA1 DMBT1 BBOX1 C10orf105 EGR2 FAM187B PDZRN4 SPRN RGS11 SLC19A3 ADGRA1 IRX1 HTR1E MYORG RASSF4 CACNA2D2 GPR17 CASC3 AQP7 TACC1
MATK FHIT LGALS13 TENM2 TMEM239 SPSB4 C5orf58 KCNE2 ABHD17A KIF5C TRAPPC3L COG1 ATP2B4 GJA1 ADAM6 HCG22 NINJ2 LSAMP GLIS3 ONECUT3 L3MBTL2 ARHGEF4 GP1BA KRT5 RNF121
PLPP2 LURAP1L VCX SOX8 OR52N2 MRPL28 TEX56P TGIF2LY PLA2G10 TYR SF3A2 DAPP1 TF SPATA20 DNAAF19 LBX1-AS1 PLPP4 EIF3C AGK SCFD1 GLUD1 ZNF365 CTSB SLC38A12 CYCS
CLTCL1 SH3KBP1 TBC1D24 CHCHD10 CFAP52 ANOS1 LRRC23 CLDN15 SCG2 LOC401176 LINC00473 GABARAPL3 TTC39A NIBAN3 COX20 TMEM184A SYTL2 ASMTL TSGA10 SHFL ILDR1 NDUFB9 ITGA4 PRAP1 LGI2
OR2D2 FIBIN TMEM184C CAMTA1 DHRS1 NKX6-2 RET PLA1A SFI1 PGAM1 KRT83 CDH15 MX1 TMCO1 MAP3K6 BIN1 SCN3B MGA ASB6 CPT1B BOD1L1 SLC39A12 SSTR1 FA2H ITGB4
STON2 OGDHL EGFL6 ROBO3 CFAP276 HLA-H RIMS3 ABHD11 USP27X-DT SAMD12 LOC643797 SLC12A9 SIRT6 MYOZ1 HSPB8 LY6K CD320 KCNIP1 GARRE1 PINK1 FGR SFTPC WFDC3 COL18A1 MARCHF9
RAB3GAP1 STAC2 CAPN3 ARMC2 PRL ADIRF TGM2 OSM ODAD4 GGT5 LIMK1 PRR29 VSX2 RAB31 ARHGAP22 APRG1 ATP10B CELF4 DUSP23 CLVS2 SERPINB9 IL7R ARSI MAN2B2 AQP11
TRNP1 PLD5 GC CXCL2 SLC46A1 FIGLA RUBCN LMO2 SLC35F4 RIC1 CRH PEAK1 LINC00623 CIITA CGA ACO2 IQCE CYP46A1 IFITM1 PPP1R3D GPR155 IHH SLC46A2 MKKS FBXO9
LOC729222 HMX2 GIT2 ECE1 PRCD GLIS1 GSTT2 PKIB UTS2B SDS SERPINB4 RCN3 TSSK2 EDNRB GPR50-AS1 GRIN2C CHDH S100A12 LRRIQ4 DENND2B C1orf122 LPCAT2 FDX2 TMEM191A NKX3-1
RAMP3 TSC22D4 ENGASE ATP1B2 APBB2 BCL3 LHPP MET SLC9A3-OT1 CDK14 BRI3BP SEZ6L2 FOS HMOX2 SLC2A11 G0S2 MYOM1 RIN1 VDR PPP1R2 CALY CPA3 LINC01599 LOC200726 SLC26A9
TNS1 FUT1 PCBD1 SMARCC2 TRIM29 THAP8 DUSP8 EFCAB3 PCDH7 C3orf36 DMKN SPTBN4 STX17 CES2 PSMD4 SCGB3A1 SPINK1 GLYR1 SERPINB3 DDC NKG7 PPP1R13B CLSTN1 LINC00158 CAPS
PDIA2 SH3TC1 PCOLCE DYSF BEAN1 ATP1A2 AGT EYA2 RABGGTB DEFB124 ICAM3 MAGED1 PGAM2 SLC25A27 STOX2 TRMU LOC256374 FAM167A-AS1 PACRG MS4A7 SLC7A14 ALDH4A1 TM9SF4 SLX4IP PEX5
PRR18 LRRC8A GDF15 NEFL MPP7 SLC16A11 LUZP2 FAM225A POU2F2 MMP12 LYPD5 PGAM4 NKX6-1 FAM43A MBLAC1 TESC FGF7P3 RPL8 BEX2 NSD3 ADCK1 PAPSS2 PPP1R1C SNCB RAB43
VWA1 L1TD1 UBC OAS2 SLC44A3 SHISA6 PRMT7 C1QL4 TAPT1-AS1 MORN5 LOC100289361 ITGA7 PPP3R1 KLK10 BOK C1QTNF12 CACNG2 ANGPTL6 ANK1 SPTSSB GRIN3A KANK4 IGFBP1 SLC3A1 CCL18
UBA7 MLPH CD81 MID2 SCRG1 TMEM38A MT3 MOAP1 SIDT2 RNF123 CMTM5 KRTAP27-1 POLR2L MAG LOC494141 SLC14A2 ASPRV1 MAP3K19 PPP1R16B NDUFA3 GATA6 MYBPC2 FMO4 AFAP1L2 HRK
TACSTD2 TH OR2T8 GABARAPL1 CRIPTO3 TRIML2 SERF2 TFE3 SLC38A3 PPM1K SPSB1 ZSCAN12 FLII FER1L4 TICAM1 PON3 GOLGA1 LOC339803 ASIC1 TAFA5 CRTC1 FAM163A ATP6V0D1 H1-9P MAPRE3
DOCK6 KCND2 RIT2 CFAP144 AGPAT4-IT1 CCDC149 AMPH WHAMMP3 DMGDH POPDC3 ABCC9 TCEAL2 TMC6 ZAP70 ZNF768 SH3PXD2B PACSIN2 PIGT CAPN10 SLC24A4 SRARP GBA3 CD74 CYB561 COQ9
CD96 PATJ TOMM20L TPH2 STAG3L4 GBX2 VWA5A ZDHHC11 EDN1 NCDN ATP13A4 NKX2-2 XXYLT1 STAT5A TMEM229A NTM CDH22 PPARGC1B OPRK1 CTSL3P CELF6 ALDOB TGFBI HCFC1R1 TMEM59L
FAM81B CNTD1 SLC52A1 PRR5-ARHGAP8 CPNE7 LRRC8E EHBP1 ZBTB4 POU6F2 FAM53A FBXW10B RIMS2 AHCYL1 FMOD RBMS3 AKAP19 LINC00926 CACNG8 SQSTM1 AP2A2 RIMKLA KIF3B TRIM44 MOBP GPR6
TYRP1 OR13C8 TMEM61 LRRC37A4P LINC01144 ZNF295-AS1 S100A3 SECTM1 KPNA6 DLC1 PASD1 SCARF1 C1orf116 ICMT-DT DES PAGE2B SLC16A12 CUEDC1 CUL9 EGR4 BDH1 IRX3 SHISA3 UBXN6 SEMA3G
FOSB CCDC170 DRC10 FLJ16124 IGSF22 CAMK2G SBDSP1 CTSA KLK7 CISD1 ARHGAP9 LOC728819 SERTAD4-AS1 TAF9B MGST1 CA13 SENP5 C1orf198 RINL ENTPD4 PIEZO1 CUBN ADIPOR1 LOC100133131 ADGRL1
LYSMD4 HYAL3 FABP1 PSMF1 COPS6 SLIT2 RAB6B SDCBP2 RAB3IP HCG26 ENO2 BRD2 GRIK4 CNTN6 SLC38A7 TIFAB LOC339059 GPAT3 ECEL1 NAP1L5 CLCN5 AGMAT F7 CASP9 GHRL
MYO1C SLC17A8 MECOM HYDIN ZNRF2P1 SPINK5 SCARB1 FANK1 GPX4 BATF SGSM1 SCIN EBF4 SLC35A4 LARP1 ARHGDIG CYB5R3 TBC1D10C OAZ1 CX3CL1 LOC729164 ARHGAP45 SCN4B DACH1 RGMB
TUBB4B GRID2IP MCMDC2 FPR3 ALDOA HLA-DRB4 FBXL15 EME2 SLC48A1 XKR9 NEURL1 SIAE APOC2 SPMIP5 KLRC1 TUBB8 WBP2 SPEF2 SLFN5 GPA33 RIMS1 CREG2 AP1S2 GRK6 TACR1
TESMIN MME SPTAN1 EGR1 VWDE IFT57 SOWAHD TOGARAM2 KCNH6 THNSL2 CHP2 SEC14L4 TBC1D9B PRR12 VWC2L MTND4P12 EBF3 OLFM3 METTL8 FNDC4 KRT86 DCDC1 TRIM52 SCGB2A1 LOC100288798
USP51 RHOH GNA11 IPO9 LOC729839 FXYD7 UBXN10 KANK3 MYADML2 MAP1LC3A PLXNC1 LRRN1 BMP5 MYH7 MOB3C C2CD4C GAGE12J GSK3A ATCAY IFITM2 SYT4 SGCZ GOT1 DNAI3 RAPGEFL1
COL4A1 FBXW5 CFAP161 PRMT8 TLCD3B KCNJ16 BEX5 SLITRK2 CCDC3 TMEM268 DCTN1-AS1 SOD3 PAX3 DPPA3P2 MRPS25 NOL3 PBX3 THEM4 DDX11L5 PRX SH3D19 PDE1B NCAN CRAT DCUN1D2
KIF13A STAR SCRN1 STAP2 KLHDC9 PTPN14 TNIP3 HLA-DPA1 SPNS3 LMO7DN MRGPRX1 FBXL14 PLCB4 ADAM11 PTAFR P2RY1 TDRD6 CXXC4 ATP6V1A IGSF9B ADGRF3 EMB NADK2 LINC00598 IFI30
S100A10 PRELP TSPAN4 KCTD17 VSTM4 MYH15 FBXL16 TRPC3 ASIC2 ENPP5 NPM2 ENDOD1 LOC79160 CFAP45 MAB21L1 GNAS C1orf87 LOC100294362 AP3D1 CDH10 SSH3 VENTX PSMD1 SPMIP6 FSTL4
SDSL APLN MGRN1 SMG5 CERKL RIPK2 HBA2 PFKFB1 HS3ST5 CUTA POU2F1 SEMA3D CKMT1B LAMB3 ZNF311 RRN3P2 MAGIX GCHFR GNE UBAP1L ENPP2 TPPP3 FGF5 PGCKA1 TRIM68
NTN1 B3GNT1 NCF1 MPP2 RPS6KA6 CCDC154 GTF2F1 MRAP CNTNAP5 DRICH1 PDE4B PROC NTN5 IFITM3 FAM89A CHRFAM7A CYFIP2 CCDC183 RPTOR ADGRG2 AMPD3 XIST ATP1A1 TLX3 NDUFA8
CFAP47 C1QL1 ACER3 MGST2 HRH3 PIPOX THSD7A ZPBP POU2AF2 MROH8 FERMT1 GALNT17 TCP10L MEG3 KBTBD8 GIMAP2 B3GAT1-DT PDGFB PRRG4 RXRA DIO3OS CALML3 LIAT1 TMPRSS7 IL17D
LOXL2 CLN8 EML2 RPLP1 PABPC1L2A ARHGEF10L BABAM2 TMEM132E KIAA1671 TP53AIP1 INKA2 ASIC4 PLEKHB1 LORICRIN THSD7B OSBPL1A SNX31 GRK5 SLC2A8 SLC25A20 MYO18A CORO6 OAZ3 DOK2 MGC16275
MAP2K3 JCAD MICOS13 DGKB RIMS4 RGS9 ELOVL7 CERT1 WNT10B GARIN5A HSP90B1 LAT2 ZNF25 PNCK CAVIN1 LOC613038 PPP2R2C ZNF469 CFAP53 DHDH SGCG EPB42 CLEC4G ADAMTSL2 PACS1
NR4A1 LYPD1 GRAMD2B S100A8 C22orf23 SETDB2 ST18 PNLIPRP2 SLC41A1 SELENOM MAOB PITPNM1 SLC25A51P1 CMKLR1 NR3C1 CCDC146 HLA-DRB1 ZNF512B USP45 MLEC PGM1 SGSH SRRM3 LRRTM3 IL3RA
BBS1 BAIAP2L2 CAST CD8A BIRC3 IFIT3 TMEM8B AMER1 MEIOB CPM ATP8B3 CFC1 MSR1 ZIC4 HK1 DSCR8 LIN7B LOC100294033 GLDN ITM2A SLC1A4 ALCAM PDZK1 ACOT8 SNPH
LRAT KIAA1958 HPCAL1 PLXDC1 LOC100131471 CHST1 PAGE5 PLD3 AKAP12 SPATA18 ITPRIPL2 AQP1 ITPR2 MAGED2 DIRAS3 KLHL34 ASPHD1 MCC DDX54 GAGE6 TWIST2 PPM1L VPS52 ZNF833P POU6F1
SLC3A2 C16orf86 ASPN EIF4G1 SPACA9 PABPC1L2B OR4C15 AVPI1 SLC7A4 NOMO1 NPTX2 GASK1B NYAP2 BHLHE40 ARL2 LINC

Gene set: intercalated nucleus of medulla
